Gene list: Spondyloepiphyseal dysplasia congenita ORPHA:94068
Species: Homo sapiens
Database: Enrichr library Orphanet Augmented 2021
Set type: genes associated with a disease
Resource: http://www.orphadata.org/

Genes (101):
ST8SIA2, EMILIN3, RASL10B, RASL11B, FRAS1, EPHA8, GPR50, MEX3A, LINGO1, MYO3A, NKAIN1, SOX3, DUSP15, IGF2BP1, OBSL1, FAM171A2, RCOR2, TMSB15A, SMTNL2, SMO, MAGED4, MSI1, IGFBPL1, COL26A1, HCN4,
B4GALNT4, OTX2, MFAP2, CRISPLD1, FREM2, FBN3, EPHA7, GPC6, ACVR2B, ECEL1, TMEFF1, MYH10, IRS4, CENPVL1, RIMS4, ADAMTS19, PTK7, EFNB3, KIF7, KIF1A, RND2, CRABP1, VANGL2, SLC7A3, SALL2,
SALL4, SEMA5B, COL2A1, HFM1, CECR2, CNTFR, COL4A6, CLDN6, IGDCC4, NXPH2, GYG2, PCDHB2, ART5, PRTG, CERS1, TRIM71, LIN28B, HS6ST2, TMEM200C, TRIM24, EFNA2, ADAMTS20, TUBB2B, PHF21B, PURG,
SALL1, NES, CILP2, GPC3, PLEKHG4B, ZNF423, SALL3, MYCN, MDK, ZIC3, DPYSL5, TAFA4, SPSB4, DNMT3B, SYT6, KDM1A, IL17RD, FKBP10, PCDHA2, CAMKV, CBX2, HDAC2, KLHL23, IGDCC3, DLK1,
MAGEL2
